microRNA set: GO0050658 rna transport
Species: Homo sapiens
Database: miEAA, miRWalk GO mature

microRNAs (23):
hsa-let-7b-5p, hsa-let-7f-5p, hsa-miR-103a-3p, hsa-miR-1226-3p, hsa-miR-1260b, hsa-miR-1296-5p, hsa-miR-130b-3p, hsa-miR-155-5p, hsa-miR-15b-5p, hsa-miR-16-5p, hsa-miR-186-5p, hsa-miR-18a-5p, hsa-miR-191-5p, hsa-miR-197-3p, hsa-miR-21-5p, hsa-miR-27b-3p, hsa-miR-30a-5p, hsa-miR-30c-5p, hsa-miR-34a-5p, hsa-miR-484, hsa-miR-615-3p, hsa-miR-877-3p, hsa-miR-92a-3p
